# ceramide cholinephosphotransferase activity

Organism: Drosophila melanogaster
Source: Gene Ontology annotations
Aspect: molecular function
Evidence codes: IBA biological aspect of ancestor; IDA direct assay

Catalysis of the reaction: CDP-choline + ceramide = CMP + H+ + sphingomyelin.

Genes annotated directly (1):
- SMSr (Sphingomyelin synthase related): enables, IDA PMID:19506037; IBA

Identifier: GO:0047493
Parent terms: is a phosphotransferase activity, for other substituted phosphate groups
